Organism: Candida albicans SC5314
Source: Gene Ontology annotations
Aspect: biological process
Evidence codes: IBA biological aspect of ancestor; IDA direct assay

Genes annotated directly (3):
- ULP3 (SUMO protease): acts upstream of or within, IDA PMID:17917249 | involved in, IBA
- ULP2 (SUMO protease): acts upstream of or within, IDA PMID:17917249 | involved in, IBA
- ULP1 (Ulp1p): acts upstream of or within, IDA PMID:17917249

GO term: protein desumoylation
The process in which a SUMO protein (small ubiquitin-related modifier) is cleaved from its target protein.
Identifier: GO:0016926
Synonyms: desumoylation; protein desumolation
Parent terms: is a peptidyl-lysine modification; is a protein modification by small protein removal
